# positive regulation of B cell chemotaxis

Organism: Rattus norvegicus
Source: Gene Ontology annotations
Aspect: biological process
Evidence codes: ISO sequence orthology; ISS sequence or structural similarity

Any process that activates or increases the frequency, rate or extent of B cell chemotaxis.

Genes annotated directly (3):
- Il4 (interleukin 4): involved in, ISO
- Ptk2b (protein tyrosine kinase 2 beta): involved in, ISS; ISO
- Xcl1 (X-C motif chemokine ligand 1): involved in, ISO

Identifier: GO:2000538
Parent terms: is a positive regulation of lymphocyte chemotaxis; is a regulation of B cell chemotaxis
Regulates: positively regulates B cell chemotaxis
